Organism: Homo sapiens
Source: Enrichr library GWAS Catalog 2025
Set type: genes mapped to variants associated with a trait
Resource: https://www.ebi.ac.uk/gwas

Genes (9):
ARHGEF4 CFAP53 EMP1 EPB41L4B GPR65 LAMC3 METTL17 PDE3A VWC2L

Set: DEGRADED STIMULUS CONTINUOUS PERFORMANCE TEST SCORE
